Organism: Homo sapiens
Source: MSigDB 2026.2.Hs, Human Phenotype Ontology

Members (39):
MSL2, NEXMIF, GABBR2, SYNGAP1, HECW2, AFF2, KLHL20, HNRNPH2, GRIK2, TRAPPC6B, CHD8, CSNK2A1, DHPS, UBE3A, RNU5B-1, RNU2-2, CCNK, FMR1, MECP2, CIC, ASXL3, KMT5B, PRKAR1B, CDK19, NAA20,
BCL11A, NAV3, TAF4, CUX2, PDZD8, MBD5, OCA2, FDXR, WSB2, SLC4A10, NOVA2, UGGT1, TRAPPC9, HERC2

Set: HP_RECURRENT_HAND_FLAPPING
Recurrent hand flapping. A type of repetitive behavior in which the affected individual repeatedly waves the hands and/or arms rhythmically. []
Exact source: HP:0100023
